uric acid nephrolithiasis
Xenopus laevis, Alliance of Genome Resources disease annotations

A nephrolithiasis that is characterized by stones composed predominantly uric acid.

Identifier: DOID:580
Synonyms: acute urate nephropathy; urate nephropathy; uric acid nephropathy; uric acid urolithiasis
Parent terms: is a nephrolithiasis
Evidence codes: IEA electronic annotation

Associated genes (2):
- znf365.S (zinc finger protein 365 S homeolog): implicated via orthology, IEA based on ZNF365 (Hsa)
- znf365.L (zinc finger protein 365 L homeolog): implicated via orthology, IEA based on ZNF365 (Hsa)
